Organism: Homo sapiens
Source: miEAA, GO Annotations indirect mature

microRNAs (5):
- hsa-miR-124-3p
- hsa-miR-27a-3p
- hsa-miR-27b-3p
- hsa-miR-302b-3p
- hsa-miR-494-5p

microRNA set: uracil catabolic process (GO:0006212)
